# deoxynucleoside triphosphate hydrolase activity

Organism: Rattus norvegicus
Source: Gene Ontology annotations
Aspect: molecular function
Evidence codes: IEA electronic annotation; ISO sequence orthology

Catalysis of the reaction: dNTP + H2O = 2'-deoxynucleoside + H+ + triphosphate.

Genes annotated directly (1):
- Samhd1 (SAM and HD domain containing deoxynucleoside triphosphate triphosphohydrolase 1): enables, IEA; ISO

Identifier: GO:0106375
Parent terms: is a triphosphoric monoester hydrolase activity
